Apraxia
Homo sapiens, Enrichr library Rare Diseases GeneRIF Gene Lists

Set type: genes associated with a disease
Resource: https://www.ncbi.nlm.nih.gov/gene/about-generif

Genes (68):
- NEB (nebulin)
- LAMA1 (laminin subunit alpha 1)
- MRE11 (MRE11 double strand break repair nuclease)
- AHI1 (Abelson helper integration site 1)
- SYNJ1 (synaptojanin 1)
- ZC4H2 (zinc finger C4H2-type containing)
- GRIN2A (glutamate ionotropic receptor NMDA type subunit 2A)
- APTX (aprataxin)
- PNKP (polynucleotide kinase 3'-phosphatase)
- POLG (DNA polymerase gamma, catalytic subunit)
- ARX (aristaless related homeobox)
- SRPX2 (sushi repeat containing protein X-linked 2)
- PARP1 (poly(ADP-ribose) polymerase 1)
- HDAC4 (histone deacetylase 4)
- SLC22A3 (solute carrier family 22 member 3)
- TREM2 (triggering receptor expressed on myeloid cells 2)
- GRN (granulin precursor)
- SLC6A8 (solute carrier family 6 member 8)
- SYNE1 (spectrin repeat containing nuclear envelope protein 1)
- NR2F1 (nuclear receptor subfamily 2 group F member 1)
- PSEN2 (presenilin 2)
- LRRC4C (leucine rich repeat containing 4C)
- ATP1A2 (ATPase Na+/K+ transporting subunit alpha 2)
- APEX1 (apurinic/apyrimidinic endodeoxyribonuclease 1)
- NRF1 (nuclear respiratory factor 1)
- APOE (apolipoprotein E)
- FOXP2 (forkhead box P2)
- GBA1 (glucosylceramidase beta 1)
- PIK3R5 (phosphoinositide-3-kinase regulatory subunit 5)
- TMEM231 (transmembrane protein 231)
- PRNP (prion protein (Kanno blood group))
- NPHP3 (nephrocystin 3)
- BCYRN1 (brain cytoplasmic RNA 1)
- NPHP1 (nephrocystin 1)
- SLC22A2 (solute carrier family 22 member 2)
- BCL11A (BCL11 transcription factor A)
- DPP6 (dipeptidyl peptidase like 6)
- NUCLEOLIN (nucleolin multifunctional protein)
- TMEM216 (transmembrane protein 216)
- C9orf72 (C9orf72-SMCR8 complex subunit)
- CPLANE1 (ciliogenesis and planar polarity effector complex subunit 1)
- CEP104 (centrosomal protein 104)
- FOXP1 (forkhead box P1)
- APP (amyloid beta precursor protein)
- OGG1 (8-oxoguanine DNA glycosylase)
- MECP2 (methyl-CpG binding protein 2)
- XRCC1 (X-ray repair cross complementing 1)
- CDKL5 (cyclin dependent kinase like 5)
- ATM (ATM serine/threonine kinase)
- PSEN1 (presenilin 1)
- CNTNAP2 (contactin associated protein 2)
- IGF2R (insulin like growth factor 2 receptor)
- NPHP4 (nephrocystin 4)
- SQSTM1 (sequestosome 1)
- SETX (senataxin)
- NFXL1 (nuclear transcription factor, X-box binding like 1)
- THRA (thyroid hormone receptor alpha)
- TDP1 (tyrosyl-DNA phosphodiesterase 1)
- SMN1 (survival of motor neuron 1, telomeric)
- SLC30A9 (solute carrier family 30 member 9)
- MAPT (microtubule associated protein tau)
- NFE2L2 (NFE2 like bZIP transcription factor 2)
- ATXN8 (ataxin 8)
- SLC6A3 (solute carrier family 6 member 3)
- ATP1A3 (ATPase Na+/K+ transporting subunit alpha 3)
- SLC20A2 (solute carrier family 20 member 2)
- GJB2 (gap junction protein beta 2)
- AFG3L2 (AFG3 like matrix AAA peptidase subunit 2)
